# macrophage derived foam cell differentiation (GO:0010742)

Organism: Mus musculus
Source: miEAA, GO Annotations indirect mature

microRNAs (39):
mmu-miR-1195, mmu-miR-125a-5p, mmu-miR-125b-5p, mmu-miR-132-3p, mmu-miR-146a-5p, mmu-miR-149-5p, mmu-miR-17-5p, mmu-miR-19b-3p, mmu-miR-20a-5p, mmu-miR-23a-3p, mmu-miR-24-3p, mmu-miR-26a-5p, mmu-miR-27a-3p, mmu-miR-27b-3p, mmu-miR-297b-3p, mmu-miR-3082-3p, mmu-miR-3089-5p, mmu-miR-3102-3p, mmu-miR-340-3p, mmu-miR-340-5p, mmu-miR-344d-3p, mmu-miR-344e-3p, mmu-miR-351-5p, mmu-miR-410-3p, mmu-miR-466a-3p,
mmu-miR-466d-3p, mmu-miR-466e-3p, mmu-miR-466n-3p, mmu-miR-467g, mmu-miR-590-3p, mmu-miR-665-3p, mmu-miR-669f-3p, mmu-miR-669m-3p, mmu-miR-706, mmu-miR-709, mmu-miR-7b-5p, mmu-miR-804, mmu-miR-875-5p, mmu-miR-9-5p
